Organism: Mus musculus
Source: Mouse Genome Informatics, Mammalian Phenotype annotations of single-gene genotypes
Further genes annotated only to more specific terms: 391

Genes whose perturbation gives this phenotype (7):
- Adgre1 (adhesion G protein-coupled receptor E1): Adgre1<tm1Stst>/Adgre1<tm1Stst> PMID:15883173
- F8 (coagulation factor VIII): F8<tm1Kaz>/Y PMID:16493498
- Gpa33 (glycoprotein A33 transmembrane): Gpa33<tm1Jkhh>/Gpa33<tm1Jkhh> PMID:26035389
- Ifng (interferon gamma): Ifng<tm1Ts>/Ifng<tm1Ts> PMID:9469425
- Mcph1 (microcephaly, primary autosomal recessive 1): Mcph1<Tg(HLA-A2.1)1Enge>/Mcph1<+> PMID:2464645
- Mir146 (microRNA 146): Mir146<tm1.1Bal>/Mir146<tm1.1Bal> PMID:21555486; Mir146<tm2.1Bal>/Mir146<tm2.1Bal> PMID:21555486
- Rnf128 (ring finger protein 128): Rnf128<tm1Cdon>/Rnf128<tm1Cdon> PMID:20493730

Phenotype: abnormal immune tolerance
anomaly in the process that directly activates any of the steps required for tolerance, a physiologic state in which the immune system does not react destructively against the components of an organism that harbors it or against antigens that are introduced to it
Identifier: MP:0005000
Parent terms: is a abnormal immune system physiology
Child terms with annotated genes: abnormal clonal deletion (6); abnormal lymphocyte anergy (7); abnormal self tolerance (394)
